Organism: Homo sapiens
Source: Harmonizome dataset GO Biological Process Annotations 2015
Set type: biological process

Genes (17):
- HTR1A (5-hydroxytryptamine receptor 1A)
- HTR1B (5-hydroxytryptamine receptor 1B)
- HTR1D (5-hydroxytryptamine receptor 1D)
- HTR1E (5-hydroxytryptamine receptor 1E)
- HTR1F (5-hydroxytryptamine receptor 1F)
- HTR2A (5-hydroxytryptamine receptor 2A)
- HTR2B (5-hydroxytryptamine receptor 2B)
- HTR2C (5-hydroxytryptamine receptor 2C)
- HTR3A (5-hydroxytryptamine receptor 3A)
- HTR3B (5-hydroxytryptamine receptor 3B)
- HTR3C (5-hydroxytryptamine receptor 3C)
- HTR3D (5-hydroxytryptamine receptor 3D)
- HTR3E (5-hydroxytryptamine receptor 3E)
- HTR4 (5-hydroxytryptamine receptor 4)
- HTR5A (5-hydroxytryptamine receptor 5A)
- HTR6 (5-hydroxytryptamine receptor 6)
- HTR7 (5-hydroxytryptamine receptor 7)

Set: serotonin receptor signaling pathway
The series of molecular signals generated as a consequence of a serotonin receptor binding to one of its physiological ligands. (Gene Ontology, GO_0007210)
Link: http://amigo.geneontology.org/amigo/term/GO:0007210
